# phosphorus-oxygen lyase activity

Organism: Xenopus tropicalis
Source: Gene Ontology annotations
Aspect: molecular function
Evidence codes: IEA electronic annotation

Catalysis of the cleavage of a phosphorus-oxygen bond by other means than by hydrolysis or oxidation, or conversely adding a group to a double bond.

Genes annotated directly: enables, IEA (22):
- npr2 (natriuretic peptide receptor 2)
- gucy1a1 (guanylate cyclase 1 soluble subunit alpha 1)
- LOC101732477 (atrial natriuretic peptide receptor 2)
- gucy2g (guanylate cyclase 2G)
- adcy7 (adenylate cyclase 7)
- adcy5 (adenylate cyclase 5)
- adcy1 (adenylate cyclase 1 (brain))
- gucy2c (guanylate cyclase 2C)
- gucy2d (guanylate cyclase 2D, membrane (retina-specific))
- gucy1b1 (guanylate cyclase 1 soluble subunit beta 1)
- gucy2f (guanylate cyclase 2F, retinal)
- adcy8 (adenylate cyclase 8 (brain))
- adcy6 (adenylate cyclase 6)
- dnajc27 (DnaJ heat shock protein family (Hsp40) member C27)
- LOC100496629 (uncharacterized LOC100496629)
- gucy2dl (retinal guanylyl cyclase 2 like)
- LOC101732945 (atrial natriuretic peptide receptor 2)
- gucy1a2 (guanylate cyclase 1, soluble, alpha 2)
- adcy9 (adenylate cyclase 9)
- gucy1b2 (guanylate cyclase 1, soluble, beta 2)
- adcy4 (adenylate cyclase 4)
- npr1 (natriuretic peptide receptor 1)

Further genes annotated to more specific terms (6):
LOC100489435 mocs1 rnaset2 tkfc tsen2 tsen34

Identifier: GO:0016849
Parent terms: is a lyase activity
Child terms with annotated genes: tRNA-intron lyase activity (2); adenylate cyclase activity (8); guanylate cyclase activity (15); ribonuclease T2 activity (1); FAD-AMP lyase (cyclizing) activity (1); cyclic pyranopterin monophosphate synthase activity (1)
